Organism: Homo sapiens
Source: Harmonizome dataset GO Biological Process Annotations 2025
Set type: biological process
Association: gene-biological process associations from curated gene annotations
Measurement: association by literature curation

Genes (20):
- HTR2B (5-hydroxytryptamine receptor 2B)
- RELN (reelin)
- MBD5 (methyl-CpG binding domain protein 5)
- CCL3 (C-C motif chemokine ligand 3)
- QRFP (pyroglutamylated RFamide peptide)
- EIF2AK4 (eukaryotic translation initiation factor 2 alpha kinase 4)
- MTOR (mechanistic target of rapamycin kinase)
- ZFHX3 (zinc finger homeobox 3)
- GPR171 (G protein-coupled receptor 171)
- APOE (apolipoprotein E)
- AHI1 (Abelson helper integration site 1)
- CNTNAP4 (contactin associated protein family member 4)
- STRA6 (signaling receptor and transporter of retinol STRA6)
- NR1D1 (nuclear receptor subfamily 1 group D member 1)
- AGRP (agouti related neuropeptide)
- STAT3 (signal transducer and activator of transcription 3)
- AIM2 (absent in melanoma 2)
- LEPROT (leptin receptor overlapping transcript)
- GNB3 (G protein subunit beta 3)
- HOXA1 (homeobox A1)

Set: regulation of behavior
Any process that modulates the frequency, rate or extent of behavior, the internally coordinated responses (actions or inactions) of whole living organisms (individuals or groups) to internal or external stimuli. (Gene Ontology, GO_0050795)
Link: http://amigo.geneontology.org/amigo/term/GO:0050795
